Organism: Drosophila melanogaster
Source: FlyBase gene groups

Members (48):
- Slc25A46b (Solute carrier family 25 member 46b)
- Tpc1 (Thiamine pyrophosphate carrier protein 1)
- Mpcp2 (Mitochondrial phosphate carrier protein 2)
- CG8323 (uncharacterized protein)
- Ucp4A (Uncoupling protein 4A)
- Shawn (shawn)
- sesB (stress-sensitive B)
- colt (congested-like trachea)
- Dic3 (Dicarboxylate carrier 3)
- Mtch (Mitochondrial carrier homolog 1)
- CG7943 (uncharacterized protein)
- sea (scheggia)
- Ant2 (Adenine nucleotide translocase 2)
- CG10920 (uncharacterized protein)
- Dic1 (Dicarboxylate carrier 1)
- Ucp4B (Uncoupling protein 4B)
- CG7514 (uncharacterized protein)
- mfrn (mitoferrin)
- CG9582 (uncharacterized protein)
- CG4995 (uncharacterized protein)
- Dic4 (Dicarboxylate carrier 4)
- CG18327 (uncharacterized protein)
- CG6893 (uncharacterized protein)
- CG1907 (uncharacterized protein)
- CG1628 (uncharacterized protein)
- GC2 (Glutamate Carrier 2)
- SCaMC (Short Calcium-binding Mitochondrial Carrier)
- Mpcp1 (Mitochondrial phosphate carrier protein 1)
- aralar1 (aralar1)
- CG18418 (uncharacterized protein)
- MME1 (Mitochondrial Magnesium Exporter 1)
- Bmcp (bmcp)
- DPCoAC (Dephosphocoenzyme A carrier)
- CG16736 (uncharacterized protein)
- Tyler (tyler)
- CG5646 (uncharacterized protein)
- CG5805 (uncharacterized protein)
- CG5254 (uncharacterized protein)
- Rim2 (Replication in mitochondria 2)
- GC1 (Glutamate Carrier 1)
- CG2616 (uncharacterized protein)
- Ucp4C (Uncoupling protein 4C)
- CG4743 (uncharacterized protein)
- Slc25A46a (Solute carrier family 25 member 46a)
- CG8026 (uncharacterized protein)
- CG18324 (uncharacterized protein)
- Dic2 (Dicarboxylate carrier 2)
- Tpc2 (Thiamine pyrophosphate carrier protein 2)

Gene group: Slc25 family of mitochondrial transporters (SLC25)
Identifier: FBgg0000695
Parent terms: subgroup of Slc25 family of mitochondrial and peroxisomal transporters (SLC25-MP)
